Set: Negative Regulation of Protein Exit From Endoplasmic Reticulum (GO:0070862)
Species: Homo sapiens
Database: Enrichr library GO Biological Process 2026
Set type: genes annotated to a Gene Ontology biological process
Resource: http://www.geneontology.org/

Genes (9):
DERL2, DERL3, ERLEC1, OS9, SVIP, UBAC2, UBE2G2, UBE2J1, YOD1
